Organism: Homo sapiens
Source: CellMarker 2.0
Tissue: Skin
Condition: normal

Marker genes (4):
- SELL (selectin L): experiment (PMID 33963011)
- CD3E (CD3 epsilon subunit of T-cell receptor complex): experiment (PMID 33963011)
- CD28 (CD28 molecule): experiment (PMID 33963011)
- CCR7 (C-C motif chemokine receptor 7): experiment (PMID 33963011)

Cell type: Memory T cell, Skin
Cell Ontology: CL:0000813
Papers: Predicting anti-PD-1 responders in malignant melanoma from the frequency of S100A9+ monocytes in the blood. Journal for immunotherapy of cancer 2021 (PMID 33963011)
